Organism: Drosophila melanogaster
Source: Alliance of Genome Resources disease annotations
Evidence codes: IEA electronic annotation

Associated genes (1):
- Ca-beta (Ca2+-channel-protein-beta-subunit): implicated via orthology, IEA based on CACNB4 (Hsa)

Disease: episodic ataxia type 5
An episodic ataxia that is characterized by dysarthria and vertigo, develops in early childhood, and has material basis in autosomal dominant inheritance of mutation in the CACNB4 gene.
Identifier: DOID:0050993
Synonyms: EA5
Parent terms: is a cerebellar ataxia; is a episodic ataxia
